Organism: Homo sapiens
Source: ChEA3 tissue library, breast
Content: genes co-expressed with the factor in samples of this tissue

Co-expressed genes (300):
C8orf88, ANPEP, DNAJB4, SPART, CD70, PTGFR, FSTL1, LAMC1, PURG, KIRREL1, FOXE1, LOXL2, RSPO2, DSEL, SMIM10, ATP2B4, HTR1B, PPP2CB, SLC39A14, DZIP1, C20orf141, ADAM12, TNKS, PLAGL1, PLOD1,
ADAM9, VGLL3, BNC2, CTSL, GPX8, PSIP1, INA, ABL1, DPYSL2, CNTNAP1, LOX, SUSD5, QKI, KPNA3, UAP1, RP11-404P21.9, CTSB, FGF2, GNG12, CAMK2D, MTMR9, LRCH2, POLR3D, RP11-513O17.1, RBFOX2,
COL5A1, AGPAT5, RP11-415I12.2, PPFIBP1, RP11-611L7.2, RPL39P40, MAK16, ELAVL2, DDR2, POGLUT2, PTPRG, GFPT2, XPO7, UHRF2, COLGALT1, ANXA5, CDC25B, LAMB1, CSGALNACT1, PRUNE2, WRN, TPM2, CAV1, SOWAHD, RECK,
ARHGEF10, PDE7B, CNRIP1, IPO5, CCDC169-SOHLH2, OLFML2A, PLEKHA2, HAUS6, SIM1, SIX1, HYCC1, VAMP3, SGCB, MME, HEXB, TWIST1, ADAMTS3, ARSB, CLMP, FBLN2, MYH15, PRKCA, ANKFY1, RBBP4, SHC1,
TNPO1, CFL2, LDHB, CNTNAP3, EMC1, FERMT2, CUL4B, CDKN2C, PRKDC, ALPK2, ST8SIA2, OSMR, INTS10, GNAI1, TRPC1, MFAP2, FOXG1, RAI14, STXBP5, FBXO30, NID2, SPON2, BDKRB1, PAFAH1B1, CAVIN1,
GNPDA1, ZNF883, TIMP2, STAC, COL15A1, FKBP7, DCLK2, TBX15, RP11-372E1.7, PCDH18, GPR180, TWIST2, POLR1E, GLIS1, MYBL1, WWTR1, NXPH2, FBN1, ZIC2, NPR2, ZEB1, RP11-79D8.2, ADGRL2, KATNAL1, IGF2R,
PCOLCE2, GPC6, COL5A2, CDCA2, TLE4, KCTD9, ELP3, UCHL1, GAS1, INTS9, ERI1, NECTIN3, SDCBP, TMEFF1, NLN, ASAP1, MICU3, GTF2E2, CDH2, APLN, KIF1B, PAQR9, YBX1, TCP1, BPNT2,
PPP2R2A, DENND5A, ABI3BP, CNOT7, RCN1, STX2, FAT4, SIGMAR1, RRAGC, TMX3, ANKRD33B, NUDT11, FBLN1, TNFRSF1A, EMP1, KLF12, FOXD1, B3GNT9, OXCT1, LHFPL2, PON2, ROS1, CNR1, IGF2BP3, MEIOB,
WLS, SEPTIN11, CHN1, FAM86B2, CEP170, DIRAS1, IGFN1, MALT1, P3H3, EYA4, GNB1, ST6GALNAC3, HOXB6, MAP4, MAP3K14, GLIS3, NR3C1, PLAA, KANK2, HOXB4, CCDC80, CFAP97, NETO2, LAMA4, WNT5B,
SACS, B4GALNT1, RP11-578O24.2, RP11-248C1.4, RNF182, ANTXR1, GPR176, EHD2, LATS2, IGF2BP2, SKIC3, CD99L2, FAM81A, ARL2BP, ZFHX4, VIM, ICAM5, NFYAP1, DNAJC11, ROBO1, CHMP7, TRABD2A, TLN1, PBK, GRHPR,
RECQL, CUL4A, FMNL2, DYRK3, GGH, ALCAM, NRDC, PHLDB2, THY1, RHOBTB2, SNX7, IFNWP19, TMEM43, PPP3CC, CDCA7, NFIX, ETV5, PRR16, ITSN1, TMTC1, WASF1, RP11-686D22.3, SLC9B2, RP11-686D22.7, CCAR2,
SLIT2, LAMP1, SELENON, PLPP3, TXLNA, FNDC3A, ENTPD4, RAB23, GXYLT2, TMED5, CCN3, SKI, PLOD3, PLS3, TGFBR2, CBFB, ERLIN1, SGTB, SPOCK1, DLL3, NCAM1, TUT4, CRTAP, C5orf24, ARHGAP24

Transcription factor: TBX18 (T-box transcription factor 18)
